Relations of Homo sapiens ITPR3 in curated interaction databases, through Pathway Commons

ITPR3 interacts with ABCD1 (BioGRID) [PMID 22939629]; ACTB (IntAct/BioGRID) [PMID 26496610]; ACTR2 (IntAct/BioGRID) [PMID 26496610]; AHSA1 (BioGRID) [PMID 35271311]; AKAP1 (BioGRID) [PMID 34079125]; AKT1 (BioGRID) [PMID 18250332]; ALK (IntAct) [PMID 14968112]; ANK1 (HPRD) [PMID 8385102]; ANLN (IntAct/BioGRID) [PMID 26496610, 31586073]; ANPEP (BioGRID) [PMID 34709727]; APEX1 (BIND) [PMID 15674341]; ATF2 (BIND) [PMID 15546613]; ATG16L1 (BioGRID) [PMID 30196744]; ATP2A1 (BioGRID) [PMID 22939629, 34079125]; ATP2A2 (IntAct/BioGRID) [PMID 22045338, 22939629]; B3GAT1 (BioGRID) [PMID 34079125]; BAP1 (IntAct/BioGRID) [PMID 28614305]; BBOX1 (IntAct/BioGRID) [PMID 26186194, 28514442, 33961781]; BCAP31 (BioGRID) [PMID 34079125]; BCL2 (BioGRID) [PMID 15613488]; BCL2L1 (BIND) [PMID 16179951]; BCL2L10 (IntAct) [PMID 27995898]; BECN1 (BioGRID) [PMID 22082873]; BSG (BioGRID) [PMID 34709727]; BTF3 (BioGRID) [PMID 33644029].
ITPR3 interacts with C3orf52 (BioGRID) [PMID 33961781]; CA9 (BioGRID) [PMID 28692057]; CABP1 (HPRD) [PMID 14685260]; CABP2 (BioGRID) [PMID 33961781]; CALD1 (BioGRID) [PMID 35271311]; CALM1 (BioGRID) [PMID 35271311]; CALM2 (BioGRID) [PMID 35271311]; CALM3 (BioGRID) [PMID 35271311]; CALML3 (BioGRID) [PMID 33961781]; CAMK2A (IntAct/BioGRID) [PMID 32707033]; CAMK2B (IntAct/BioGRID) [PMID 32707033]; CAMK2D (IntAct/BioGRID) [PMID 32707033]; CAMK2G (IntAct/BioGRID) [PMID 32707033, 33961781]; CANX (IntAct/BioGRID) [PMID 22045338, 35271311]; CAPZA2 (IntAct/BioGRID) [PMID 26496610]; CAPZB (BioGRID) [PMID 35271311]; CAV1 (BioGRID) [PMID 19052258]; CCDC107 (BioGRID) [PMID 33961781]; CCDC8 (BioGRID) [PMID 24711643]; CCR6 (BioGRID) [PMID 33961781]; CDC42 (BioGRID) [PMID 31871319]; CENPQ (BioGRID) [PMID 33961781]; CHMP4B (BioGRID) [PMID 31586073]; CHMP4C (BioGRID) [PMID 31586073]; CHRNA3 (IntAct/BioGRID) [PMID 28514442, 33961781].
ITPR3 interacts with CIT (BioGRID) [PMID 31586073]; CNGA4 (BioGRID) [PMID 33961781]; COMMD2 (BioGRID) [PMID 35271311]; COMMD4 (BioGRID) [PMID 35271311]; CSNK2B (BioGRID) [PMID 35271311]; CTBP1 (IntAct) [PMID 31041561]; CTDNEP1 (IntAct/BioGRID) [PMID 27880917]; CTNNB1 (BIND) [PMID 15735679]; CYP2C9 (BioGRID) [PMID 34079125]; DDX5 (BIND) [PMID 15660129]; DERL1 (BioGRID) [PMID 34079125]; DHFR2 (BioGRID) [PMID 34079125]; DNAJB5 (BioGRID) [PMID 33957083]; DNAJC1 (BioGRID) [PMID 33957083]; DNAJC25 (BioGRID) [PMID 33957083]; DNAJC7 (BioGRID) [PMID 33957083]; DPPA4 (BioGRID) [PMID 26687479]; DUSP26 (BioGRID) [PMID 28675297]; DYNLT5 (BioGRID) [PMID 33961781]; E2F1 (BIND) [PMID 11799066, 11799067]; E2F4 (BIND) [PMID 11799066, 11799067, 15525513, 15782160]; ELOVL5 (BioGRID) [PMID 34079125]; EMD (BioGRID) [PMID 34079125]; EP300 (BIND) [PMID 11314031]; ERGIC1 (BioGRID) [PMID 34079125].
ITPR3 interacts with ERGIC2 (BioGRID) [PMID 34079125]; ESR1 (IntAct/BioGRID) [PMID 34591612]; ESR2 (BioGRID) [PMID 29509190]; FANCD2 (BioGRID) [PMID 31180492]; FBXL2 (BioGRID) [PMID 28614300, 32938669]; FGL2 (IntAct/BioGRID) [PMID 26186194, 28514442, 33961781]; FKBP8 (BioGRID) [PMID 32877691]; FLNA (IntAct/BioGRID) [PMID 26496610]; FRMD1 (IntAct/BioGRID) [PMID 28514442, 33961781]; GJA1 (BioGRID) [PMID 34079125]; GJD3 (BioGRID) [PMID 34079125]; GNL3 (BioGRID) [PMID 35271311]; GOT1 (BioGRID) [PMID 33961781]; GPI (BioGRID) [PMID 35271311]; GRB2 (IntAct) [PMID 12577067]; H4C1 (BIND/BioGRID) [PMID 15688035, 30804502]; H4C11 (BIND/BioGRID) [PMID 15688035, 30804502]; H4C12 (BIND/BioGRID) [PMID 15688035, 30804502]; H4C13 (BIND/BioGRID) [PMID 15688035, 30804502]; H4C14 (BIND/BioGRID) [PMID 15688035, 30804502]; H4C15 (BIND/BioGRID) [PMID 15688035, 30804502]; H4C16 (BIND/BioGRID) [PMID 15688035, 30804502]; H4C2 (BIND/BioGRID) [PMID 15688035, 30804502]; H4C3 (BIND/BioGRID) [PMID 15688035, 30804502]; H4C4 (BIND/BioGRID) [PMID 15688035, 30804502].
ITPR3 interacts with H4C5 (BIND/BioGRID) [PMID 15688035, 30804502]; H4C6 (BIND/BioGRID) [PMID 15688035, 30804502]; H4C8 (BIND/BioGRID) [PMID 15688035, 30804502]; H4C9 (BIND/BioGRID) [PMID 15688035, 30804502]; HDAC1 (BIND) [PMID 15674334]; HSD17B11 (BioGRID) [PMID 34079125]; HSD3B7 (BioGRID) [PMID 34079125]; HSPA12A (BioGRID) [PMID 35271311]; HSPA9 (BioGRID) [PMID 31767755]; HTR3A (BioGRID) [PMID 33961781]; IRAG1 (BioGRID) [PMID 33961781]; ITPR1 (BioGRID/HPRD) [PMID 7559486, 35271311]; ITPR2 (BioGRID) [PMID 35271311]; JUN (BIND) [PMID 15546613]; KDM5A (BIND) [PMID 15949438]; KIF14 (BioGRID) [PMID 31586073]; KIF23 (BioGRID) [PMID 31586073]; KRIT1 (BioGRID) [PMID 35271311]; KRT18 (BioGRID) [PMID 34079125]; KRT8 (IntAct/BioGRID) [PMID 30021884]; KRT83 (BioGRID) [PMID 33961781]; L3MBTL2 (IntAct/BioGRID) [PMID 28514442, 33961781]; LAMP2 (BioGRID) [PMID 34079125]; LAMP3 (BioGRID) [PMID 34079125]; LIMA1 (IntAct/BioGRID) [PMID 26496610].
ITPR3 interacts with LMAN1 (BioGRID) [PMID 34079125]; LMBR1L (BioGRID) [PMID 31073040]; LMNB1 (BioGRID) [PMID 34079125]; LNPK (BioGRID) [PMID 34079125]; LRPPRC (IntAct/BioGRID) [PMID 26496610]; LRRC31 (BioGRID) [PMID 33005030]; LRRC59 (BioGRID) [PMID 34079125]; MAGEA9 (BioGRID) [PMID 33961781]; MAGEA9B (BioGRID) [PMID 33961781]; MARCHF5 (BioGRID) [PMID 34964862]; MED1 (BIND) [PMID 15989967]; MED21 (BIND) [PMID 15989967]; MITF (BIND) [PMID 15716956]; MTDH (BioGRID) [PMID 22199357]; MTNR1A (IntAct/BioGRID) [PMID 26514267]; MTNR1B (IntAct/BioGRID) [PMID 26514267]; MYC (BIND) [PMID 12808131, 15856024]; MYH9 (IntAct/BioGRID) [PMID 26496610]; MYO19 (IntAct/BioGRID) [PMID 26496610]; NANOG (BioGRID) [PMID 26687479]; NIFK (BioGRID) [PMID 34079125]; NPM1 (IntAct) [PMID 14968112]; NPPB (BioGRID) [PMID 33961781]; NR3C1 (BioGRID) [PMID 31182584]; NUP155 (BioGRID) [PMID 34079125].
ITPR3 interacts with NUPR1 (BioGRID) [PMID 32780723]; OBSL1 (BioGRID) [PMID 24711643]; OTULINL (BioGRID) [PMID 31056421]; P2RY6 (IntAct/BioGRID) [PMID 30833792]; P4HB (IntAct) [PMID 22045338]; PARK7 (BioGRID) [PMID 31767755]; PAX3 (BIND) [PMID 15688035]; PCGF1 (BioGRID) [PMID 26687479]; PEX3 (BioGRID) [PMID 34079125]; PHB2 (IntAct/BioGRID) [PMID 30021884]; PIGH (BioGRID) [PMID 33961781]; PKD2L2 (BioGRID) [PMID 33961781]; PLEKHA4 (BioGRID) [PMID 31091453]; POLR2A (BIND) [PMID 15899964]; POLRMT (BIND) [PMID 16079853]; POU5F1 (BioGRID) [PMID 26687479]; PPL (BioGRID) [PMID 33961781]; PPP1CA (IntAct/BioGRID) [PMID 19389623]; PRKACA (BioGRID) [PMID 33957083]; PRKD1 (IntAct/BioGRID) [PMID 31980649]; PSMB10 (BioGRID) [PMID 35271311]; PTEN (BioGRID) [PMID 28614300]; PTPN1 (BioGRID) [PMID 32877691]; PXMP2 (BioGRID) [PMID 34079125]; RAB11A (BioGRID) [PMID 34079125].
ITPR3 interacts with RAB29 (IntAct/BioGRID) [PMID 28514442, 33961781]; RAB4A (BioGRID) [PMID 34079125]; RAB5C (BioGRID) [PMID 34079125]; RAB7A (BioGRID) [PMID 34432599]; RAB9A (BioGRID) [PMID 34079125]; RAC2 (BioGRID) [PMID 31871319]; RANBP2 (BioGRID) [PMID 35271311]; RASEF (BioGRID) [PMID 33961781]; RB1 (BIND) [PMID 15716956, 15949438]; RB1CC1 (BioGRID) [PMID 34226595]; RBL2 (BIND) [PMID 15525513, 15949438]; REEP5 (BioGRID) [PMID 34079125]; RHOA (BioGRID) [PMID 31871319]; RHOBTB1 (BIND) [PMID 15949438]; RHOD (BioGRID) [PMID 31871319]; RHOG (BioGRID) [PMID 31871319]; RHOT2 (BioGRID) [PMID 32877691]; RNF170 (BioGRID) [PMID 32614325]; RNF213 (BioGRID) [PMID 28276505]; RPN1 (BioGRID) [PMID 34079125]; RPN2 (BioGRID) [PMID 34079125]; RPS11 (IntAct/BioGRID) [PMID 30021884]; RYBP (IntAct) [PMID 34316702]; SCARB2 (IntAct/BioGRID) [PMID 30833792]; SEC61B (BioGRID) [PMID 32788342, 34079125].
ITPR3 interacts with SEC62 (BioGRID) [PMID 34079125]; SEC63 (BioGRID) [PMID 33957083]; SGF29 (BioGRID) [PMID 33961781]; SIGMAR1 (BioGRID/HPRD) [PMID 11149946]; SIRT6 (BioGRID) [PMID 34244565]; SIRT7 (BioGRID) [PMID 22586326]; SLC25A46 (BioGRID) [PMID 32877691]; SMARCA4 (BIND) [PMID 15780937]; SNAP29 (IntAct/BioGRID) [PMID 26186194, 28514442, 33961781]; SP1 (BIND) [PMID 11314031, 15674334]; SP3 (BIND) [PMID 11314031]; SSR1 (BioGRID) [PMID 34079125]; ST7 (BioGRID) [PMID 29395067]; STIM1 (BioGRID) [PMID 34079125]; STIM2 (BioGRID) [PMID 33961781]; STX17 (BioGRID) [PMID 33961781]; STX4 (BioGRID) [PMID 34079125]; SYNE3 (BioGRID) [PMID 34079125]; SYNPO (IntAct/BioGRID) [PMID 26496610]; TACO1 (BioGRID) [PMID 32877691]; TAF1 (BIND) [PMID 15899964]; TAF4B (BIND) [PMID 15601843]; TAFA4 (IntAct/BioGRID) [PMID 28514442, 33961781]; TESPA1 (IntAct/BioGRID) [PMID 26186194, 28514442, 33961781]; TFRC (BioGRID) [PMID 34709727].
ITPR3 interacts with TGFB1 (BioGRID) [PMID 27684187]; TIPARP (BioGRID) [PMID 35439318]; TMPRSS11B (BioGRID) [PMID 34709727]; TMPRSS4 (BioGRID) [PMID 34709727]; TMT1A (BioGRID) [PMID 34079125]; TMX1 (IntAct) [PMID 22045338]; TNNC2 (BioGRID) [PMID 33961781]; TOP3B (BioGRID) [PMID 35748872]; TP53 (BIND) [PMID 15660129, 15674334, 15856012, 15989967, 16009130]; TP63 (BIND) [PMID 15856012]; TP73 (BIND) [PMID 15856012, 15893728]; TRIM25 (BioGRID) [PMID 29117863]; TRIM67 (BioGRID) [PMID 36215168]; TRPC1 (BioGRID/HPRD) [PMID 10980191, 11290752, 19052258]; TRPC2 (BioGRID) [PMID 11290752]; TRPC3 (IntAct/BioGRID/HPRD) [PMID 10611319, 11290752, 15623527]; TRPC4 (BioGRID/HPRD) [PMID 11163362, 11290752]; TRPC5 (BioGRID/HPRD) [PMID 11290752]; TRPC6 (IntAct/BioGRID/HPRD) [PMID 10611319, 11290752]; TRPC7 (BioGRID) [PMID 11290752]; TRPM2 (HPRD) [PMID 11290752]; TSFM (BioGRID) [PMID 32877691]; UBC (IntAct) [PMID 26496610]; VAPA (IntAct/BioGRID) [PMID 26496610]; VCP (BioGRID) [PMID 28614300].
ITPR3 interacts with VDAC1 (IntAct/BioGRID) [PMID 31767755, 33060591]; VIRMA (BioGRID) [PMID 29507755]; WDR5 (BioGRID) [PMID 33022573]; ZBTB17 (BIND) [PMID 15856024, 16142238]; ZNRF4 (BioGRID) [PMID 33961781].
ITPR3 is in a complex with CAV1 (CORUM) [PMID 10766822]; GNA11 (CORUM) [PMID 10766822]; HOMER3 (CORUM) [PMID 14505576]; TRPC1 (CORUM) [PMID 10766822, 14505576].